Curated Gene Ontology annotations of one organism
Evidence codes: EXP inferred from experiment

extracellular region (cellular component, GO:0005576)
- P0DUQ9 (Contryphan-In1172): located in, EXP PMID:33732044
- P0C249 (Contryphan-In): located in, EXP PMID:17902199
- P0DUR0 (Alpha-conotoxin In1907): located in, EXP PMID:33732044
- P0DUR1 (Alpha-conotoxin In1878): located in, EXP PMID:33732044
- P0DUR3 (Conotoxin In1696): located in, EXP PMID:33732044
- P0DUR4 (Conotoxin In1746): located in, EXP PMID:33732044
- P0DUR2 (Alpha-conotoxin In1761): located in, EXP PMID:33732044

Organism: Conus inscriptus
